RUSC1
Homo sapiens, miEAA, NPInter mature

microRNAs (57):
- hsa-miR-1193
- hsa-miR-124-3p
- hsa-miR-1252-5p
- hsa-miR-1302
- hsa-miR-1322
- hsa-miR-139-3p
- hsa-miR-140-3p
- hsa-miR-143-3p
- hsa-miR-149-3p
- hsa-miR-16-2-3p
- hsa-miR-181a-3p
- hsa-miR-181b-5p
- hsa-miR-181c-3p
- hsa-miR-181d-5p
- hsa-miR-185-3p
- hsa-miR-1915-3p
- hsa-miR-193a-3p
- hsa-miR-193b-3p
- hsa-miR-195-3p
- hsa-miR-197-3p
- hsa-miR-1972
- hsa-miR-2115-3p
- hsa-miR-2116-3p
- hsa-miR-298
- hsa-miR-29a-3p
- hsa-miR-3122
- hsa-miR-3126-3p
- hsa-miR-3130-3p
- hsa-miR-3165
- hsa-miR-3173-3p
- hsa-miR-3185
- hsa-miR-3187-3p
- hsa-miR-361-3p
- hsa-miR-374b-3p
- hsa-miR-377-3p
- hsa-miR-425-5p
- hsa-miR-4262
- hsa-miR-4266
- hsa-miR-4272
- hsa-miR-4298
- hsa-miR-4314
- hsa-miR-449c-3p
- hsa-miR-455-3p
- hsa-miR-497-3p
- hsa-miR-542-3p
- hsa-miR-561-3p
- hsa-miR-590-3p
- hsa-miR-598-3p
- hsa-miR-601
- hsa-miR-645
- hsa-miR-7-2-3p
- hsa-miR-765
- hsa-miR-769-3p
- hsa-miR-9-3p
- hsa-miR-922
- hsa-miR-936
- hsa-miR-95-3p
